Organism: Homo sapiens
Source: Enrichr library Rare Diseases GeneRIF ARCHS4 Predictions
Set type: genes associated with a disease
Resource: https://www.ncbi.nlm.nih.gov/gene/about-generif

Genes (200):
ABCC1, ABL1, ACIN1, ACTN1, ACTN4, ADAM9, AKT1, AKT1S1, ANKRD52, ANXA5, AP3D1, APH1A, ARHGEF11, ARHGEF2, ATP13A3, ATXN2L, B4GALT5, BAG6, BLTP2, CALR, CALU, CANX, CAPN2, CARM1, CCAR2,
CCND1, CD276, CDC42BPB, CENPB, CHD4, CHMP4B, CHPF2, CKAP4, CLIC4, CLTC, CMTR1, CNOT1, CNOT12, CRTAP, CTNNA1, CYFIP1, DAG1, DLST, DYNC1H1, EIF3B, EIF4G1, EIF4H, ERF, ETF1, EXT1,
FAM120A, FAM168B, FBXL19, FKBP10, FLII, FLNA, FRMD6, FSCN1, FUBP3, GALNT2, GANAB, GATAD2A, GCN1, GNA12, GNB1, GNG12, GPR107, GTF3C1, HCFC1, HDGF, HDLBP, HIRA, HMGXB3, HNRNPL, HNRNPUL1,
HNRNPUL2-BSCL2, HUWE1, HYOU1, IGF2R, ILF3, INCENP, INPPL1, INTS1, IPO7, IRAK1, ISY1-RAB43, ITGB1, ITGB5, KDM5C, KHSRP, KIFC1, KIRREL1, KPNB1, LAMC1, LAMP1, LARP1, LASP1, LMNA, LMNB1, LMNB2,
LRRC59, MAFG, MAPKAP1, MAPKAPK2, MLEC, MMP14, MOGS, MRC2, MYH9, MYO1C, MYO1E, MYO9B, MYOF, NACC1, NCAPD2, NCOR2, NDST1, NFE2L1, NIBAN2, NOMO1, NOP9, NOTCH2, NT5E, NUP205, P4HB,
PALM2AKAP2, PDIA4, PES1, PHRF1, PIEZO1, PIP5K1A, PKM, PLCB3, PLOD3, POFUT1, PRKCSH, PRPF8, PRRC2A, PTBP1, PTPN11, PVR, RAB35, RAD23B, RNF145, RRBP1, SCAF1, SDF4, SEC61A1, SELENON, SENP3,
SEPTIN9, SERPINH1, SH3BP4, SH3PXD2B, SHC1, SLC39A7, SLC4A2, SLC7A1, SMARCD1, SMG5, SND1, SNX9, STRN4, SUPT6H, SURF4, SYDE1, SZRD1, TAOK2, TEAD1, TFE3, TIMP2, TLN1, TM9SF3, TMEM63B, TPD52L2,
TPM4, TRAF7, TRAM2, TRIM28, TRIO, TRIP10, TRIP12, TRRAP, TTYH3, U2AF2, UBE2E1, UBE2Z, UBE3C, UBQLN1, UBR4, UPF1, VCP, VIM, WDR1, XPOT, YBX1, YKT6, ZC3H7B, ZDHHC5, ZFP91

Gene set: Malignant germ cell tumor
